# ZFP82 (ZFP82 zinc finger protein)

Organism: Homo sapiens
Source: ChEA3 tissue library, innate immunity
Content: genes co-expressed with the factor in samples of this tissue

Co-expressed genes (300):
FOXRED2, ASCL4, CENPVL1, RP11-141O19.1, OCLN, CNTN6, RP11-79L9.2, FBXO27, CFAP20DC, CUBNP3, MTUS2, NALCN, TAS2R31, ZNF14, UBE2V2P2, SPMAP2, RP11-928F19.3, DOCK9, COX5BP8, MKS1, RP11-90P5.1, DNAJC19P4, CHAT, HMGN2P11, RP5-827A12.2,
MS4A8, C11orf16, RP11-627K11.3, YWHAEP3, AF121897.4, BNIP3P10, CARD18, RP11-32P22.1, RARRES2P10, ZNF611, RP11-324J13.3, AC018442.1, RP11-169K19.1, KRT18P40, RP11-613H2.1, OR1N2, ZNF652P1, CTD-2272D18.2, RP11-120I21.3, LL22NC03-84E4.13, RPL12P11, AC006499.3, RP11-98H4.4, AC125238.3, AC007327.6,
RP11-810H18.1, OR11J5P, RP11-294C11.10, RANP8, STX8P1, ERVV-2, TAS2R40, MPP3, KCNJ18, RP11-556O9.4, RP11-813P10.1, RNFT2, ERICH5, LRIG2, PPP1R12BP1, RPS21P1, HSPE1P11, CTC-329H14.1, RP11-471L13.3, TRBV8-2, CCDC74A, RP11-57C19.6, PPY, GS1-257G1.1, GTF2IP23,
ART2P, CYCSP42, RP1-228P16.7, LAMTOR5P1, CT476828.11, CT476828.22, PTTG2, PDZK1P1, KBTBD7, RP11-819M15.1, ZSCAN9, XXBAC-B562F10.11, KRT8P26, BTF3P13, TRGJP1, ZNF677, KRT8P44, CLEC18A, GAPDHP39, ZNF676, SNX19P2, CTD-2345M20.2, RP13-638C3.6, SRP68P2, PAH,
GUCA1B, DNAI1, MAP2K1P1, ENO4, RPL13P4, FAM227A, CTB-31N19.2, HLA-DOB, ZNF766, TENT5B, XCR1, ACTG1P24, SLC25A14, SERINC4, RPL23AP46, GAGE1, RAD51AP1P1, ACTG1P14, CTD-2244C20.1, WDR93, SMIM8, RPL5P17, NUTM2HP, JADE1, RP11-368M16.3,
RP11-382D8.5, HECW1, ZNF512, AC010886.2, SCAI, RDM1, SOX6, PIPOX, UBE2V1P1, LRRC37A3, TRMT9B, OR6K1P, RP11-371A22.1, RP11-730A19.5, C3orf70, GLYATL2, C7, ZNF568, SAMD5, RPL35AP32, MTCYBP3, RP11-325L12.3, LHX6, RP1-149A16.16, ZNF527,
RP11-472I20.5, MTND4LP1, ZNF433, ITGA2B, DPY19L2P1, TAF7L, DISP2, TTLL1, GABRB1, RAB3IP, ZNF320, RGPD3, SEPTIN7P2, RP11-454L9.2, UBE2Q2P1, KHDRBS2, TLCD2, FRMPD2, LRIT3, RP11-157L3.11, PAQR8, CWC27, SVOP, OR4A14P, CBFA2T2,
FDXACB1, CEP78, CELP, RP11-231P20.2, HYDIN2, RP11-270M14.1, CEP112, TNRC6B, C17orf75, LRRC27, STMND1, PAAF1, RP11-722G7.1, COQ5, ACTR3B, CTD-2021A8.3, PLEKHH2, NPHP1, SLC7A14, CDH8, IFT22, GCSAM, DUX4L27, LRRTM4, GPR137C,
RP5-867C24.1, THEMIS3P, MED28, TMEM67, GHR, TSHZ2, ZFP1, FBXO36, SLC29A4, PCDHA4, RP11-798K23.5, DDX25, CCDC74B, CHRNB4, VN1R1, XKR4, GJC1, ZIM3, SYT5, EEF1GP1, OR8B2, SIM1, RPL29P25, WDR31, RP11-126F18.2,
ADAMTS13, GPR12, RP11-466C23.5, ZNF471, ZNF790, CNR2, CSMD3, FLJ42102, DSG3, PSMD8P1, GPER1, RBMS3, FAM161A, CPT1C, ZNF605, LRRCC1, ZNF793, DFFA, ZBTB8A, ZFP14, CFAP263, PRR19, LLNLF-187D8.1, ZNF540, BIVM,
ZNF555, ADRA1A, CLEC18C, ZC3H14, CSPP1, ZNF37BP, CSTPP1, PCDHA9, CCDC190, MTND6P18, RP11-310N16.1, DNAL1, RSU1P2, PPIL6, SPIRE2, ALDH7A1, RPL7P36, BCKDHB, RP11-426L16.10, TMEM145, TMEM232, ZFP30, AK9, RP11-332L8.1, ZNF347,
ZNF696, TAS2R4, RIMKLA, PLA2G12A, TSEN2, SANBR, G6PC1, CEP19, PATJ, AAAS, CLDN19, ENPP1, CLEC1A, KCTD1, EFHC1, ZNF891, AC004158.1, BCAS1, FUT9, TMEM231, PRDM5, ZNF252P, ZNF529, CSPG4P12, EPHB3
